# mmu-miR-873a-5p

Organism: Mus musculus
Source: RegNetwork

Targets (264):
Hnrnpd, Whr1, Nlrc3, Pgm2, Irf2bp1, Prkag1, Helz, Ca10, Timm22, Spred1, Acnat2, Sulf2, Wdr6, Mxd3, Cdkn1c, Nxpe3, 1700016H13Rik, Plekhb2, BC037034, Bin1, Atg9a, Neurod6, Arfgef2, Aurkaip1, Lin7a,
Rab38, Sec24a, Accs, Ide, Unc45b, Preb, Vsig4, Calb2, Aoah, Zfyve27, Cnnm4, Spin2c, Lmbr1l, Tm9sf3, Ksr1, Cers5, Nup214, Glcci1, Rgp1, Ubr5, Tnp2, Adam15, Hnrnpa3, Adcy9, Trim41,
Supt5, Dmrtc2, Strn3, Nfyb, Sat1, Ndufa1, Scaf1, Spaca3, Atp6v0c, Map3k12, St7, Pcsk1, 2700049A03Rik, Mapre1, Chd8, Scart1, Lrrc3b, Adrb2, Emd, Sertad2, Nfib, Arglu1, Rgs17, Gid4, Serpinh1,
Gpd1, Gmfb, Fmn1, Trio, Ddr1, A630023P12Rik, Gprasp1, Hmgn2, Foxa1, Cntn1, Neurod1, Xpo7, Fndc4, Arpp21, Tat, Ankrd55, Lrrc63, Rnf115, Vtcn1, Slc16a13, Pwp1, Tsen34, Strbp, Osbpl11, Kcnab1,
Mphosph10, Abat, Flacc1, Ipcef1, Ccnd1, Ywhae, Macroh2a1, Ctla4, Htra1, Atp8b2, Pgk1, Slc25a14, Acot11, Arid1a, Crabp1, H3f3a, Ythdc1, Dele1, Tcp11x2, Ssbp2, S100pbp, Ecel1, Efs, Fnbp1l, Stx4a,
Taf8, Gdpd2, Mybl2, Acp7, Crisp1, Akap9, Hs3st2, Atxn2l, Cebpg, Hr, BC107364, Seh1l, Marf1, Tacc2, Camkv, Mrps18c, Cdk16, Bcl7a, Rint1, Adamts15, Nsun7, Ece2, Padi2, Myl6b, Zeb1,
Slc9a6, Plaat5, Dgka, Plpp3, Pafah1b2, Trpa1, Abcc4, Hnrnpm, Rps6kc1, Ccdc42, Appl2, Sh3bp1, Cebpb, AI593442, Celf2, Tanc2, Enpp1, Col19a1, Sptssa, Myoz1, Phf7, Cyb5r1, Nectin2, Ahcyl2, Ndufc2,
Matr3, P4ha2, Pvalb, Speer4a1, Satb2, Cd34, Pdgfd, Ebf1, 1700037C18Rik, Cemip2, Plcb2, Cd59a, Crisp3, Cc2d1b, Styk1, Cav1, Cmas, Emcn, Hdgfl1, Slc25a3, Vma12, Elk1, Abcc12, Kdm4a, Gm11961,
Ptgs1, Mpc2, Cxadr, Setd1a, Dapk2, Abcc5, Rara, Nptx2, Epc1, Arnt, Alpk3, Atxn1l, Tecta, Mpdu1, Ahdc1, Ppp2r1a, Rassf7, Tgif2, Nherf1, Efna4, Sec11c, Optc, Tnrc6b, Trim33, Rapgefl1,
Zmym4, Trim11, Trip12, Tshz1, Pecr, Ccnl1, Zmym2, Strn4, Vmn2r-ps11, Tusc3, Slc25a28, Nppb, Abcb7, Trappc3, Appbp2, Semg1, Wdr44, Bacc1, Prkcb, Defb43, Tmem54, Hdgf, Tax1bp1, Nufip2, Col25a1,
Tmem219, Tspan13, Nr2c2ap, Nptn, Zfp219, Foxk2, Cic, Myh11, Mtcp1, Dock7, Actl6b, Dennd4b, Pdia6, Tcfl5
